# TBX15 (T-box transcription factor 15)

Organism: Homo sapiens
Source: ChEA3 tissue library, lung
Content: genes co-expressed with the factor in samples of this tissue

Co-expressed genes (300):
KRASP1, KRAS, ZNF697, FOXR1, RP11-451J24.1, PGAM1P2, WARS2, USP32P3, FTH1P5, RP11-543E8.2, RP11-249C24.12, TRIM34, EIF4A1P6, POTEKP, EEF1A1P27, LA16C-3G11.7, ATP5F1BP1, MT1P3, ACTR3P3, PRR13P4, RPS4XP6, AC108039.1, RPL29P24, RP11-329A14.2, RP11-343B5.1,
ACTBL2, RP5-837J1.1, RP11-347C18.1, RP11-759L5.2, RPS4XP21, RP3-406A7.1, RP11-824M15.3, RPS15AP25, RPSAP25, RPS8P3, RPSAP31, RP4-580O19.2, RPS4XP17, RANP3, AC068137.13, RPL10L, NPM1P43, RPSAP28, CTD-2061E19.1, RP11-109P14.8, RP11-204K16.1, RPSAP23, CDV3P1, FRG1, RP6-29D12.3,
AC006445.6, HNRNPA1P43, RPS23P7, EEF1A1P10, RP11-92C4.4, RPS15AP9, ACTG1P21, ATP5MC2P1, EEF1A1P12, FCF1P4, OR2D3, FTH1P2, RPL18P13, RP1-146I3.1, RPL7P5, LIPJ, AKAP12, HSP90B2P, KRT8P10, RP11-672L10.5, CCDC144CP, BTF3P7, COX5BP1, RP11-538P18.1, COL11A2P1,
AF131215.1, RP11-147K6.2, ANP32AP1, BEND4, RP11-76H14.5, RPL17P20, CNN2P10, RPS3AP22, RPL4P3, PHGDH, RPLP1P11, RP11-164H5.1, PGK1P2, MTHFD2P5, OR10A4, CAP1P2, RPL4P4, AC017079.3, DPP3P1, ABCG4, CTC-756D1.1, PSMD8P1, RPL36AP6, RPL6P2, RP11-567G24.1,
RP11-543B16.2, CTD-2122P11.1, RP11-369G6.2, TUBB4BP7, RP11-388B24.4, RP11-214N15.5, RP3-486I3.4, NPM1P8, RPL34P33, RP11-438O11.1, RP11-28P17.3, AC114755.4, AC092569.2, PKMP1, HSPA1L, RP11-39C10.1, NBPF10, RP11-100E13.3, GABRA3, CTC-398G3.2, SAR1AP1, GAPDHP44, UBBP1, RP11-334L9.1, EEF1B2P2,
MTHFD2P7, KRT18P43, AC099535.4, RP6-218J18.2, RPLP0P6, TMCO5B, SDC4P, HERC2P10, NBPF20, GAPDHP65, AC104076.2, RP11-481K9.4, WDR82P2, RPL7P11, SCDP1, EIF4A1P10, DMRTC1, SLC12A5, RP11-322A17.1, SRRM4, PAICSP2, RP11-305L7.5, RP11-286H14.4, BSX, RP11-157J24.1,
RP11-1217F2.1, LGALS13, OR10H5, OR6A2, HOXB13, RP11-578F21.4, ATP5PBP7, RPL17P51, FBXL2, MRPL2P1, WSCD1, RP4-803A2.1, NUS1P4, NPM1P49, RIOK3P1, ZFP57, RP11-307I14.2, OR2D2, DCAF8L2, RP11-389O22.4, RPSAP11, RP11-215P8.1, RP11-72K17.1, ACTBP11, BORCS8,
RP1-3E10.2, HSPA8P14, GAPDHP51, CCDC13, RP11-296A18.5, PDIA3P1, ALDOAP2, ESX1, RP11-1036E20.7, RANP4, SLC25A5P8, SUSD5, NUCLEOLINP2, HPRT1P2, RP4-724P12.1, AC097463.1, EIF3EP1, KRTAP4-16, TMEM176A, CTD-3093M3.1, RP11-313E4.1, HINT1P2, CYP11A1, OR2T27, RPS17P2,
HSD3B2, EEF1A1P38, MTND5P10, NDUFA3P2, GABRA2, RP11-432I13.5, ZDBF2, TTLL5, RP11-467N20.7, CLUHP6, EEF1A1P29, POU2AF1, CTB-85P21.1, IMMTP1, ESM1, FAM90A3, HNRNPA1P18, MTRNR2L13, HSPA8, ADAM19, KRTAP22-1, CTC-512J14.7, SPINT3, ACTN4P1, LRFN5,
RP11-384B12.2, CTD-2557P19.4, KRT8P24, PKMP2, HLA-V, RP11-62G11.1, ATP6V1E1P1, RAP1BP1, KCNJ5, RP3-341D10.1, RPL7AP66, LHX1, HSP90AA6P, HMGN1P12, RP11-1070A24.1, RP11-229A12.2, SACS, CTD-2313D3.1, OTOL1, DMRTC1B, LRTM1, GTPBP3, RP11-814E24.1, TBX20, AC006028.11,
HTR1E, RP11-636N17.1, RP11-795H16.2, ENOX1, PKLR, SERBP1P6, RPL5P29, RP11-548K12.2, CTB-162E12.1, MTCYBP5, RP11-460E7.8, RP11-166J22.1, MC2R, HMGA1P6, HPDL, AC113404.1, PRKAR1AP1, SLC25A5P5, RPL19P14, SNRPCP15, FCN1, MDN1, HNRNPA1P46, RP11-77P16.1, BRD7P5,
BIRC8, CARD10, AC016712.2, EEF1A1P15, RP11-796L2.1, FBXL21P, BARX1, CABP2, AGO2, DPP3P2, KIAA1549L, NACA3P, PALM2AKAP2, PSMA6P1, NBPF4, RP1-130L23.1, POTEJ, ACTG1P17, WDR77, ZNF462, HLA-F, HNRNPH1P2, SPRED1, AC083862.6, AC000077.2
